# HOXA2 human tf ARCHS4 coexpression

Organism: Homo sapiens
Source: Enrichr library ARCHS4 TFs Coexp
Set type: genes whose expression correlates most with the named gene across public RNA-seq samples
Resource: http://amp.pharm.mssm.edu/archs4

Genes (299):
AADAT, AC006116.22, AC006539.2, AC009336.19, AC020983.5, AC069063.2, AC096921.2, AC104843.3, ACIN1, ACTG1P18, ACTN4, ADAM21, ADAMTS7, ADGRF3, AEBP1, AF196972.3, AKT1S1, AKT2, APH1B, APLF, ARFGAP1, ARL8B, ARMC5, ATG4C, AVPR2,
BCAS2P2, BEST4, BOC, BRAT1, BRD2, C19orf33, C19orf48P, C3orf62, CCAR1, CCNL1, CD109, CDC42P2, CDK16, CENPI, CGGBP1, CHUK, CNOT3, CNTFR, COX11P1, CT47A12, CTAGE4, CTAGE6, CTB-33G10.1, CTD-2013N17.1, CTD-2553L13.7,
CTD-3088G3.8, CTU1, DBX1, DCAF17, DDX11, DDX11L5, DDX18P5, DDX39B, DHRS4L2, DIDO1, DOCK5, DSPP, DUX4, DUX4L26, DUX4L7, DYNLT5, EFCAB9, EFNB1, EFNB2, ELOA3BP, ELOA3DP, ELOA3P, EPG5, ERBIN, FAM90A12,
FAM90A23, FAM90A24, FAM90A25P, FAM90A4P, FBXL14, FBXL19, FDXR, FHOD1, FIGNL2, FKBP10, FOXC1, FRG1GP, FRS3, FST, FZD2, GAGE12F, GAGE12G, GAGE2A, GCA, GGTLC1, GGTLC3, GLI2, GOLGA8DP, GOLGA8EP, GPR50,
GS1-466O4.2, GTPBP6, H3C6, HERC2P9, HES3, HIGD2B, HINT3, HMGB3P7, HNRNPA1P73, HNRNPL, HNRNPUL1, HNRNPUL2-BSCL2, HOXA10, HOXA3, HOXA4, HOXA5, HOXA9, HOXB1, HOXB2, HOXB3, HOXB5, HOXB6, HOXB8, HOXB9, HOXC4,
HOXC5, HRNR, HS2ST1, HS6ST1, IGDCC3, IKBKGP1, ILF3, IQGAP3, IRF3, KAT6B, KDM3B, KDM5C, KHSRP, KIRREL1, LAMB1, LBX1, LLGL1, LMNB2, LPA, LRP6, LRRC40, LTBP4, LZTS2, MARCKSL1P1, MAZ,
MCPH1, MED23, METTL23, MTA1, MTND5P32, NAA80, NAP1L1P3, NBPF10, NBPF19, NBPF9, NCAPGP1, NES, NOAZFP, NOP56, NOTCH2, NUTM2A, NUTM2B, NUTM2D, NUTM2HP, NYNRIN, OR4F3, PAGE2, PAK4, PAQR5, PCDHB17P,
PDSS1P1, PFAS, PJVK, PKD1P1, PKDREJ, PKN2, PLK4, PLXNA1, POM121L6P, PRDM16, PRDM9, PROM1, PRPF8, PRPS2, PRR12, PRRC2A, PRRC2B, PTMS, PTPRS, PTTG1P1, RAB3IL1, RABGGTB, RAI1, RALA, RANBP2,
RBM12, RBMX, RBMX2P3, RBPMS, REPS1, REXO1L6P, REXO1L8P, RHBDL3, RP1-190J20.2, RP1-229K20.5, RP11-118D22.3, RP11-1H15.1, RP11-216N14.5, RP11-272L13.4, RP11-290H9.2, RP11-298I3.5, RP11-30P6.1, RP11-384B12.3, RP11-460N11.2, RP11-47G11.2, RP11-536C10.12, RP11-540D14.8, RP11-606M12.1, RP11-613M5.1, RP11-631M21.7,
RP11-668G10.2, RP11-701H24.9, RP13-104F24.1, RP4-764D2.1, RP5-967N21.7, RPL12P37, RPL31P58, RPRD2, RPS3AP41, RPSAP3, RSL24D1P8, RSPH6A, RTEL1P1, RXFP2, SACS, SCAF1, SCRIB, SCRN2, SERPINB6, SF3A2, SH2D4B, SHANK3, SIGLEC16, SLC25A29, SMC3,
SNHG32, SPATA31A6, SPDYE2, SPDYE6, SPIN1, SPPL2B, SRCAP, SRGAP2D, SRSF10P1, STXBP5, SUPT5H, SUPT6H, SYPL1, TAOK2, TBL2, TERF1P1, TFB2M, THRAP3P1, TIMP3, TM9SF4, TNRC18, TP53TG3, TP53TG5, TPGS1, TPI1P1,
TREML4, TSPAN18, UBAP2L, UNC93B6, USP17L11, USP17L2, USP17L20, USP17L22, USP17L6P, USP17L7, VAV3, VEGFD, WASH6P, WBP1, WFIKKN1, WIZ, WLS, ZBTB12, ZFAND4, ZNF423, ZNF469, ZNF598, ZNF664, ZNF703
